Organism: Homo sapiens
Source: GenCC gene-disease validity submissions

Genes (1):
- DOCK11 (dedicator of cytokinesis 11): supportive (x-linked recessive, Orphanet) PMID:36952639

Disease: early-onset autoimmune disorder due to DOCK11 partial deficiency
Identifier: MONDO:0958137
